Organism: Homo sapiens
Source: ChEA3 tissue library, prostate
Content: genes co-expressed with the factor in samples of this tissue

Co-expressed genes (300):
TRGVB PRR18 TRGV6 RP5-1047A19.6 TRGVA TRGJP1 MTND4P8 NKX6-3 RP11-578O24.2 BOLA2P3 KCNK17 RP11-220I1.4 AC083822.2 RP11-359H3.1 RP11-43P8.2 CLPSL1 EPO AC006033.22 DNAJC19P8 BOLA3P4 RP3-329A5.1 YR211F11.2 AC100821.1 AC005237.2 MTCO1P29
RP11-87N24.1 OR6K5P MAPRE1P3 RP11-541E12.1 DEFT1P CFAP144P2 AC093166.1 AC013429.4 RP11-148O7.2 EIF4BP4 MTCO1P5 OR2A5 TRBV7-7 RP13-347D8.7 TRBJ2-3 RP11-790J24.2 CICP10 RP11-12N13.1 RP11-492M19.3 CTD-2290C23.1 MRPL9P1 IGKV2D-30 RP5-1003J2.4 RP1-153P14.3 PRL
HTR1E RP11-346C16.1 RP4-778K6.1 RP11-311H10.7 RP11-274B21.5 KB-1073A2.1 CTD-2182N23.1 SPCS2P3 RPL7L1P8 HTR3C TERF1P5 RP11-208G20.3 TUBB3P1 GYPB AC072052.7 AC010731.6 MTCO1P8 AC024162.2 RP11-132M7.2 CTD-2278B20.1 RP11-552E4.3 POM121L4P TRH RP1-66H9.1 RP11-241J12.1
TRPC7 HMGB1P17 IGKV5-2 FAUP2 RP11-350G8.4 KRT8P30 RP11-62G11.1 SLC6A18 AC093084.1 PHKG1P2 TRBV7-8 RP11-458I4.2 RP11-485M7.1 LYPD2 DEFA1 RP11-1396O13.1 HCRTR2 MRPL42P2 RP11-357G3.2 CTC-451A6.5 HMGN2P24 ARL4AP2 RPS3AP14 KLF4P1 RPSAP43
CTA-313A17.5 NDUFB4P1 OR7E100P SPACDR RPL36AP29 AC125634.1 RP11-53M11.5 RP11-802O23.4 AC004840.8 RP11-678D18.1 RP11-402L5.2 CTB-152G17.5 C2orf78 NEUROG2 HNRNPA1P22 RP11-392O18.2 RP11-674E16.1 RP3-382I10.3 AC008264.4 OR7E154P RPS23P9 RP11-480N24.4 RPL23AP84 ENPP7P11 RPS14P4
RP11-193I22.2 ANKRD66 LAGE3P1 LIPF IGKV2-38 RP11-12D24.6 RP11-346C16.2 KCNS1 RBM22P4 LVRN KNOP1P3 IGKV1D-12 SPACA3 RP11-333E13.2 IGKV3D-11 AC023271.1 RPS26P21 PKMP3 GPR20 RP4-744I24.4 ZBTB8OSP1 RP3-340B19.2 RPL12P25 RP3-418A9.3 OR2A13P
OR2S1P AF186192.5 F5 RP11-588L15.1 RP13-580B18.1 LTO1P1 RP11-374M1.11 PPP1R2B PDLIM1P4 HOXA10-HOXA9 RP5-966M1.5 RP5-933K21.2 CCT7P1 RP11-71H17.1 PGM5P4 RP5-874C20.7 AL121657.4 RIPPLY2 RP11-265B8.5 RP11-432B6.1 RP11-17P16.2 RP11-537I16.2 AC000041.10 AL772307.1 HEY2
H2AP RP11-46B11.2 GLO1 CA1 TCP11 RP11-592P9.3 RP11-20L24.1 RP11-12A2.1 RP11-651P23.2 AC104057.1 KHDRBS3 RP11-501M7.1 SEPTIN14P2 SYTL5 RP11-648L3.1 UNC93A CTC-756D1.1 ZNF541 GTF2A1L RP11-577H5.1 RPL29P11 OR6R1P GTF2IP23 SLC10A5P1 BRAFP1
FPR3 TBC1D3 DEFA4 CTD-2339M3.1 RP11-405L18.4 SHISAL2B FBLL1 RP11-446H18.1 RP1-97D16.1 OR1F12P DLX5 PRDX1P1 EGF CAMP INSIG2 OR13J1 AC096579.13 CRYGN MEP1A TUBB4BP2 SLC5A12 TDRD5 AC132008.1 USP9YP11 HRCT1
NOX1 KRT8P31 COL1A2 FGF17 SLC5A1 KCNMB3P1 SLC8A2 PURG RP11-277I20.3 TEX44 SVOPL CRIP3 RP3-395C13.1 USP9YP19 IGLV11-55 DEFA3 MAGEB17 TNFSF10 SLURP1 RP11-974F13.1 TMEM270 MTND3P25 CTD-2521M24.13 FAM13A CTB-2L9.1
MDGA1 AC017035.2 DLX6 PLPP5 C1QTNF3 FRS3 CRIPTOP6 LYPD6 AC009014.3 CNTNAP3P5 AC004945.1 AC108479.2 CHST2 RP11-12A20.10 TIMD4 ENPP7P14 MAP9 EPCAM OR2B6 ETV4 WDR86 NAT16 MTCO3P9 NRIP3 AGXT2
RPS24P6 AC010468.1 ANO3 RP11-366M4.15 PNOC ZNF602P BNIP3P42 RP11-553D4.2 ALG1L3P XKRYP4 XKRYP5 RP11-379K17.9 AC009237.2 AC012512.1 SIT1 IFI27 RPS20P4 PCDHB17P LIPG RP11-475I24.1 RFTN1P1 RPS10P14 RP11-458F8.1 DLG2 TMEM45B

Transcription factor: ZMAT4 (zinc finger matrin-type 4)
